Organism: Homo sapiens
Source: Enrichr library Human Phenotype Ontology
Set type: genes associated with a phenotype
Resource: http://www.human-phenotype-ontology.org/

Genes (9):
BCOR, CTSK, EHMT1, FLNA, KCNJ2, PTH1R, RAB23, STAT3, TNFSF11

Set: Persistence of primary teeth (HP:0006335)
